Organism: Homo sapiens
Source: miEAA, miRPathDB WikiPathways mature

microRNAs (17):
hsa-miR-106b-3p, hsa-miR-4799-5p, hsa-miR-34c-5p, hsa-miR-497-5p, hsa-miR-204-5p, hsa-miR-34a-3p, hsa-miR-17-5p, hsa-miR-32-5p, hsa-miR-92b-3p, hsa-miR-203a-3p, hsa-miR-205-5p, hsa-miR-452-5p, hsa-miR-135a-5p, hsa-miR-6747-5p, hsa-miR-195-5p, hsa-miR-26a-5p, hsa-miR-20b-5p

microRNA set: Bone Morphogenic Protein (BMP) Signalling and Regulation
